Organism: Homo sapiens
Source: ChEA3 tissue library, upper GI
Content: genes co-expressed with the factor in samples of this tissue

Co-expressed genes (300):
AF038458.4, RP11-378I6.3, MTND1P6, DNAJC19P8, C2orf69P2, RP3-422G23.3, RP11-157L3.3, RP5-981L23.2, RP1-144F13.4, RP5-831C21.1, MARK2P5, RP11-365F18.1, USP9YP10, CTB-152G17.5, RP11-455J15.1, RP11-638L3.2, RP11-554D14.3, RP3-474G15.1, RPL12P40, AK4P3, SNRPD2P2, RP11-334E6.4, RP11-348H3.4, RP11-506B6.5, SALL4P2,
RP11-157B13.1, RP11-157B13.14, RP11-123N4.4, RP11-496I2.4, RP11-11A5.1, CTD-2377D24.2, IFIT1P1, RP11-85L21.5, RP11-420K14.3, ZNF285CP, RP11-864J10.2, OR10A4, RP11-662I13.1, RP11-385N17.3, RP3-419C19.3, RP11-368M16.9, MTND1P20, TOP1P1, RP11-76E17.1, TUBB3P2, HMGB1P27, DNM1P33, ZNF519P3, GUCA2B, CTD-3018O17.5,
FAM197Y4, RP11-326C3.4, NUP58P1, NDUFA5P4, MTCO3P8, ELOCP18, RP11-445O16.2, ANKRD36P1, RP11-168A11.4, SLC25A51P3, LA16C-60G3.7, AC079776.4, AC004941.5, RP11-568K15.2, LSP1P3, RP11-1H15.1, RP11-139F4.2, RP11-713C19.1, CTC-830E23.1, PRAMEF20, OR4F17, CTD-2037K23.1, HMGN3P1, RP11-68I18.2, ERHP2,
RPL30P10, AC023449.2, RP13-926M18.1, PRR13P4, RPL7P2, AC024937.2, RBMS2P1, ATP5MGP7, MTCO3P24, STX8P1, FO538757.2, RP11-131O15.2, RPSAP50, RPL12P43, ZNF285BP, RP11-967K21.2, TFDP3, RP11-86K22.1, USP9YP5, RP11-157L3.9, AC010894.4, CYP3A54P, RP11-478B11.2, RP11-380N8.6, RP11-793L10.1,
ARAFP1, RP1-229K20.8, AC011233.2, RP11-272M24.2, RP11-50O21.1, TRBV8-1, AC097463.1, AE000660.21, RP11-529A4.15, USP9YP20, ZNF736P5Y, RP4-562D20.2, RP11-91A18.1, C2orf69P4, AC017019.1, AC069157.1, BPY2, BPY2B, BPY2C, CYCSP33, DDX43P3, KRTAP19-6, OR4F2P, OR6C69P, PTP4A1P4,
RP1-90J4.3, RP11-484M3.5, RPP40P1, OR52X1P, KRTAP8-2P, RP11-2G1.2, CTD-2336O2.4, MAGEA13P, OR10U1P, OR2M2, RP11-362I1.2, RP11-375D13.1, CTD-2564P9.3, RP1-90J4.2, RP11-1113L8.2, OR10G5P, AB019438.66, ABC8-43014700C16.1, ABC9-43961700F1.1, ABHD17AP7, ABHD17AP8, AC002486.3, AC004386.3, AC005042.1, AC005609.2,
AC006328.1, AC006335.10, AC006335.6, AC006366.3, AC006499.9, AC006989.2, AC007064.29, AC007274.5, AC007322.3, AC007322.5, AC007742.3, AC007967.2, AC008622.1, AC008641.1, AC008984.5, AC009121.1, LINC03052, AC009892.2, AC010086.5, AC010141.1, AC010141.4, AC010141.8, AC010518.2, AC010518.3, AC011380.1,
AC012005.2, AC012363.1, AC013269.5, AC016734.1, AC018902.1, AC022210.1, AC023274.4, AC024361.1, AC026449.1, AC027124.3, AC055866.1, AC062016.1, AC069499.1, AC073130.2, AC073987.2, AC074033.1, AC078974.2, AC080002.1, AC083939.1, AC091069.1, AC091304.1, AC092628.3, AC097499.2, AC098784.1, AC103563.6,
AC104581.1, AC105009.1, AC107399.1, AC126407.1, AC133104.2, AC137527.2, AC137675.1, AC151960.1, AC226150.3, AE000659.41, AF196972.10, AF228730.5, AKIRIN2P1, AL049872.1, AL135842.1, AL138751.1, AL158839.1, AL162151.3, AL162426.1, AL356135.1, AL645922.1, AP000244.11, AP000350.8, AP000358.5, AP000435.3,
AP000457.2, AP000859.4, AP001506.1, AP001888.1, AP006288.1, APOBEC3AP1, ARL2BPP10, B3GNT2P1, B3GNTL1P2, BNIP3P2, BNIP3P6, BOD1P2, BPY2DP, XTBD1P1, XTBD1P2, XTBD1P3, CDY15P, CDY17P, CDY19P, CDY1B, CDY20P, CDY2B, CDY8P, CH17-184J24.2, CH17-184J24.3,
CH17-184J24.4, CH17-212P11.6, CH17-219N22.1, CH17-220P3.1, CH17-220P3.2, CH17-220P3.3, CH17-223I5.10, CH17-223I5.7, CHEK2P4, CHEK2P5, CNN2P11, COX17P1, CR753845.1, CR759815.1, CR847794.1, CRIP1P1, CRYGGP, CSTP2, CT47A1, CT47A10, CT47A2, CT47A3, CT47A4, CT47A5, CT47A8,
CT47A9, CTC-233O10.1, CTC-360J11.6, CTC-457E21.7, CTD-2008P7.7, CTD-2011G17.1, CTD-2031P19.4, CTD-2132H18.3, CTD-2132H18.5, CTD-2151A2.2, CTD-2194M22.1, CTD-2197M16.1, CTD-2200P10.3, CTD-2331H12.9, CTD-2335L22.6, CTD-2351A8.1, CTD-2358C21.2, CTD-2579N5.4, CTD-3073N11.7, CTD-3187F8.7, CTD-3216D2.4, CXorf51A, CYCSP27, CYCSP30, CYCSP42

Transcription factor: BHLHE23 (basic helix-loop-helix family member e23)
